A549 LUNG TenPx12
Homo sapiens, Enrichr library CCLE Proteomics 2020

Set type: proteins with high abundance in a cell line or tissue by mass spectrometry
Resource: https://portals.broadinstitute.org/ccle

Genes (525):
ABCA1, ABCC1, ABCC2, ABCC3, ABCC4, ABCC8, ABCG2, ABHD15, ABTB3, ACBD4, ACCS, ACHE, ACKR2, ACLY, ACTBL2, ADCY3, ADD2, ADGRG2, ADGRV1, ADM, AFAP1, AKAP12, AKAP17A, AKIP1, AKR1B1,
AKR1B15, AKT3, ALDH1A1, ALDH1A2, ALDH1B1, ALKBH2, AMIGO2, ANAPC10, ANAPC11, ANTXR1, ANXA13, AP2A2, APLF, APOA2, ARPP21, ARSA, ARSL, ASB3, ASB7, ATRX, AVEN, AXL, B9D1, B9D2, BASP1,
BBS4, BDP1, BICC1, BOP1, C10orf88, C15orf61, C18ORF21, C19orf47, C1S, C2orf42, CACNA2D2, CADM1, CALD1, CAVIN1, CBY1, CCDC92, CCNB3, CD151, CD38, CD99L2, CDH4, CDKN1A, CDNF, CDS2, CEBPZ,
CEMIP2, CENPV, CEP112, CERCAM, CISD3, CLK1, CLK4, CLPTM1, CMC1, CMTM5, CNTN1, COL5A2, COQ10A, CORO1C, CORO2B, COX11, CPLX2, CRH, CRIM1, CRYZ, CSRP3, CTC1, CTPS1, CYB561A3, CYP20A1,
CYP24A1, CYP3A5, DAB2, DAPK3, DBX1, DCBLD2, DCLRE1C, DDX27, DDX3Y, DDX42, DDX54, DDX55, DDX56, DERL2, DES, DET1, DHRSX, DHX34, DHX37, DHX57, DIMT1, DMAC1, DNAAF10, DNLZ, DNM1,
DOCK3, DUOX1, EDAR, EHBP1, EIF1AY, ELMO2, EML1, EML5, EMP3, ENOX2, ENPEP, EPM2A, EPN1, ERC1, ERCC8, ERICH5, EXOC3L4, EXOG, EYA1, FAM110C, FANCF, FBN2, FBRSL1, FBXO17, FBXO22,
FDXR, FGA, FGF2, FHIP2B, FICD, FILIP1, FKTN, FTSJ3, FZD2, GALNT1, GALNT10, GALNT16, GARRE1, GDE1, GLDC, GLIPR2, GNA13, GNL3, GPRASP1, GPRIN2, GPRIN3, GPX1, GRAMD1A, GRAMD1B, GRAMD1C,
GREM1, GRWD1, GSDME, GTF2E1, GTF2E2, GTF2IRD2B, GTPBP4, HACD1, HAVCR1, hCG 1988162, HELB, HEXIM1, HGSNAT, HIPK3, HMOX1, HNRNPUL1, HSPA12A, IFFO1, IFT172, IFT54, IFT81, IGF2BP1, IGFBP1, IGFBP4, IL33,
ILK, INA, IRAK2, ITGB1, ITGB5, ITPRIP, JAG1, JPH3, KATNAL1, KCNQ1, KIAA0319, KIRREL1, KLHL20, KNOP1, KYNU, LACTB, LARP4, LARP6, LCLAT1, LMCD1, LMF1, LMTK3, LOXL2, LPGAT1, LRFN1,
LRP6, LRRIQ1, MAFK, MAK16, MAP1B, MAT2A, MAVS, MBTPS2, MCTP1, MED21, METAP2, METTL16, MFGE8, MID1, MID2, MKS1, MMP7, MPDZ, MPRIP, MRC2, MRM1, MRTO4, MSRB3, MTCL1, MTHFS,
MTUS1, MTX3, MUC2, MUC5AC, MYADM, MYBBP1A, MYLK, MYNN, MYO15B, NANP, NAT14, NECTIN3, NEFH, NFE2L2, NGDN, NICOL1, NIFK, NIP7, NIPA1, NKD2, NLE1, NLK, NLN, NME4, NNMT,
NOB1, NOC2L, NOC3L, NOL11, NOP16, NOP2, NPAS2, NPLOC4, NR3C1, NRCAM, NRG1, NRP1, NRP2, NSA2, NSUN5, NSUN7, NUCB1, NUDT7, NUMBL, OVCA2, OXLD1, PALS2, PAPPA, PARN, PAWR,
PCNX1, PCOLCE2, PDCD11, PDE4D, PDE8B, PEAK1, PEAR1, PEMT, PES1, PGGHG, PGM2L1, PGRMC2, PHLDB2, PIGB, PIPOX, PITPNM2, PKD2, PLCXD1, PLEKHG2, PLOD2, PMEPA1, PMS1, POLH, POLK, POLRMT,
PON2, PON3, POP4, POP5, PPM1K, PPP1R12A, PPP1R12C, PPP1R14A, PPRC1, PRAF2, PRAME, PRKCA, PRKCG, PRMT1, PROCR, PROSER3, PRPH, PRXL2C, PTDSS2, PTP4A3, PTPN21, PTPRM, PTRH2, PUM3, PVR,
PWP1, PXDC1, RAB34, RAB3B, RAB8B, RAI14, RARRES1, RBM19, RBM28, RBM38, RBP4, RDH16, RECK, RETREG3, RFK, RFWD3, RGS17, RHBDD1, RHOQ, RIOX1, RMP64, RNF111, ROR1, RPL36, RPP21,
RPP25L, RPP30, RPP38, RPP40, RPS4Y1, RRP1, RRP12, RRP8, RSL24D1, RTN4RL2, RXYLT1, SAE1, SCARB1, SCD5, SEC61A2, SEMA4G, SEMA6D, SENP1, SERPIND1, SFR1, SH2D5, SHANK3, SIGLEC5, SIPA1L3, SIRPA,
SIRT1, SLC22A3, SLC22A5, SLC23A2, SLC25A37, SLC27A2, SLC33A2, SLC35B4, SLC35H1, SLC36A4, SLC39A10, SLC39A13, SLC41A2, SLC4A7, SLC61A1, SLC66A3, SLC7A5, SMIM13, SMOC1, SMYD4, SNAP25, SNAPC1, SNPH, SNTB2, SNX29,
SOCS6, SORCS2, SPAST, SPATS2, SPECC1, SRC, STN1, STON1, STRA6, STRADB, STX2, SUSD2, SYNC, SYNE1, SYNGR3, SYNPO, SYNPO2, TAF1A, TAF1D, TAFAZZIN, TAGLN, TANC2, TCN2, TCP11L1, TCTN1,
TENT4B, TENT5C, TGFB1I1, THSD7A, TIMM50, TKT, TMCC1, TMEM161A, TMEM209, TMEM230, TMEM67, TMUB2, TNFAIP1, TNFRSF10C, TNK2, TNNT2, TNS1, TP53I3, TPM1, TPM2, TRAM1, TRIAP1, TRIM35, TRIM6-TRIM34, TRIM9,
TRIML2, TRMT61A, TSEN15, TSEN2, TSEN34, TSEN54, TSHZ1, TSPAN10, TSPAN4, UBA2, UGT1A1, UPK1B, USP3, USP34, VEZT, VIM, VLDLR, VRK2, WDR12, WDR74, WRN, XPR1, XTBD1, YAF2, YBEY,
ZBED5, ZBTB38, ZBTB8A, ZCCHC7, ZDHHC16, ZDHHC24, ZEB1, ZFAT, ZFHX3, ZFP36L1, ZFTRAF1, ZMAT3, ZMAT4, ZNF142, ZNF274, ZNF281, ZNF33A, ZNF385B, ZNF418, ZNF446, ZNF513, ZNF524, ZNF526, ZNF579, ZNF616
